Organism: Rattus norvegicus
Source: Alliance of Genome Resources disease annotations
Evidence codes: IEA electronic annotation; IEP expression pattern; IMP mutant phenotype

Associated genes (10):
- Cadm2 (cell adhesion molecule 2): marker via orthology, IEA based on CADM2 (Hsa)
- Fas (Fas cell surface death receptor): marker via orthology, IEA based on FAS (Hsa)
- Ifnb1 (interferon beta 1): implicated via orthology, IEA based on IFNB1 (Hsa)
- Kdm1b (lysine demethylase 1B): marker via orthology, IEA based on KDM1B (Hsa)
- Mgmt (O-6-methylguanine-DNA methyltransferase): implicated via orthology, IEA based on MGMT (Hsa)
- Mir182 (microRNA 182): implicated, IMP PMID:30320366 | marker, IEP PMID:30320366
- Mtr (5-methyltetrahydrofolate-homocysteine methyltransferase): implicated via orthology, IEA based on MTR (Hsa)
- Rb1 (RB transcriptional corepressor 1): implicated via orthology, IEA based on RB1 (Hsa)
- Serpinf1 (serpin family F member 1): implicated via orthology, IEA based on SERPINF1 (Hsa)
- Sncg (synuclein, gamma): marker via orthology, IEA based on SNCG (Hsa)

Disease: retinoblastoma
A retinal cell cancer and malignant neoplasm of retina and neuroblastoma and neuroendocrine tumors that derives from the tissues of the retina.
Identifier: DOID:768
Synonyms: eye cancer, retinoblastoma; neuroblastoma of retina; RB; RB1; RB - retinoblastoma; Retinal Glioblastoma
Parent terms: is a astroblastoma; is a retinal cell cancer
Child terms with annotated genes: familial retinoblastoma (1)
